# STAG1 (STAG1 cohesin complex component)

Organism: Homo sapiens
Source: ChIP-Atlas target genes
Method: ChIP-seq peaks within 1 kb of the transcription start site, averaged over public experiments; at most 1,000 genes are listed

Genes ranked by mean peak score (1000):
ATG16L1, AHCY, FAAP20, GRM4, COMTD1, SNX18, TCTN3, DUSP13B, FES, CCDC83, CWC25, PPARD, DHX8, ANKRD36B, TLCD1, CNNM2, MND1, WDR38, ITGB5, ANKRD36, PTK6, SNRPE, TBL3, EPHB3, LPIN3,
MAP4K5, ATL1, RBM42, SSNA1, ANAPC2, RGPD8, RGPD5, AHCYL1, TRMT61B, SEMA3B, CNEP1R1, ZNF843, XXYLT1, GINS4, COL1A1, RAD51D, GRIK4, SLC30A5, GPRC5B, PHF7, BAP1, AP4E1, NFAM1, PIGV, PAFAH2,
B9D1, STK17A, CDC25B, ACOX3, CENPB, TMEM208, FBXL9P, MRO, TRMT44, CATSPERG, GH1, ARRDC2, GPAM, EPHB1, SLC12A9, TMEM82, MRPL38, CIMIP5, SCNN1G, UBE2Q1, NFKBIL1, ATP6V1G2, NUP153, PRIM2, STK10,
TRAPPC3, ALG10, CCDC42, ALKBH2, EPHA4, SMIM29, NPR1, ASNSD1, ASDURF, SLC60A2, DENR, NOC4L, DDX51, RET, PPM1J, RNF224, NUP214, TMCC2, OXNAD1, DPH3, SF3A2, PLEKHJ1, STAG1, SIK2, RAPGEF1,
DIP2B, DACT3, CCDC86, CLTB, TNFRSF21, PDZD9, CCDC124, FMNL3, SPOCK1, DTWD2, TRIAP1, MAPKAPK3, HAO2, POMK, LY6G5C, APOB, RBM4B, CPNE5, SLC14A2, IRGM, MRM3, GLOD4, PDS5B, UPK2, ANKRD6,
CD8A, KPTN, ANKRD36C, NHEJ1, MRPL55, C1D, PPP1R3B, PLCB1, KAT5, ADPGK, FAM184A, PPP6R2, SDCBP2, SPATA20, GATAD1, PRND, ATXN1L, ARPC3, SLC35F5, TSLIG3C, TSN, FANCD2, SSU72, EID2B, NPHP1,
RLF, AKAP12, SNX10, RPS6KB2, STAM2, CDC37, EIF3C, DOP1A, AGO2, SLC2A4, IFI16, MAGOHB, MAP3K5, IPO11, ZBTB20, AASDH, IL17RD, FAM149B1, ECD, PDGFRA, GSE1, RNF215, RHOC, MAP3K7, RAD52,
GTF2H3, EIF2B1, WDR18, RPEL1, BCL2L1, SPTLC1, ANKRD31, RAB27A, FAM220A, SH3RF3, SHOC1, RNF7, MAPKAPK5, BASP1, PDIA6, RPL6, PRICKLE4, FRS3, CDH23, LSM11, ORMDL3, RAB13, MRPL39, DAB1, OMA1,
POU2F2, BCAS4, AP2B1, THBS1, ZFAND2A, PTPN11, CCDC88C, CCDC59, MC5R, GRIN2A, MED9, TSLIG2, POLR3F, DZANK1, CDC20B, ALG10B, MGAT5B, INKA1, EXOSC9, RGPD6, KLC4, TNNI2, STAT6, MRPL2, PPIL4,
RRP9, PARP3, PINX1, ZNF268, ABCF2, OXCT1, RRM1, ERLIN2, HOXB5, QTRT2, CCDC191, TFPT, PRPF31, FDXACB1, CFAP68, VEGFA, KCNIP2, MAPK14, CDK11B, COPS8, CEBPD, CARMIL2, POLR2J2, SLC39A13, PXN,
PTPRU, YARS2, SPHK2, RPL18, VTA1, NMBR, ACHE, CSMD3, ACTL10, KCTD14, CILK1, EFHD1, UQCC4, ARMC12, RAD18, TOR2A, DLX2, RAI1, MTMR4, BDNF, BMP1, NEDD4L, SGK1, CENPM, CHLSN,
HOXC5, COMMD1, ZNF614, CCT4, ZNF721, PIGG, SLC35E1, SRSF11, RNF166, CTU2, LRRC40, SF3B5, SRGAP1, ADAR, VPS18, HPS4, SRRD, N4BP2, ZNF778, CALB2, ESR2, TLCD3B, FGF18, PELP1, KCNH1,
ELMO1, TAP2, CEP70, RRP1, ZFPL1, CDCA5, CHD1L, BDP1, ARHGAP22, EPB41L4B, FLNB, ZSCAN31, MAML2, SUDS3, SLC35E4, DNAJB12, THUMPD1, CFAP410, PWP1, COXFA4L3, MED27, CPED1, NME1-NME2, NME1, FABP6,
RCC1, GRK5, ATP5MC2, RPL10A, CLUL1, MTHFSD, FGF1, GAD1, CENPW, SCRN2, NPR2, TGM2, C12orf57, DHDDS, FBXW7, RNPS1, POM121L2, VPS36, CMTR1, SPAG1, FBXW9, SCAI, TIMM22, TIPE2, DEF6,
POLQ, ARHGEF17, PAK1IP1, C6orf52, ANKRD39, DST, TPD52L2, ZNF20, DTX4, PRKRIP1, NES, RHOF, ANKRD44, HAX1, ARTN, NCBP2AS2, NCBP2, POMZP3, SELL, MTERF1, WDR53, FBXO45, TM7SF3, LOXHD1, IDE,
DNM2, CDK11A, SUPV3L1, RMDN3, MAGOH, FDXR, CSHL1, KIRREL1, PFAS, PLEKHG2, ACBD4, NSG2, PABIR1, PRICKLE1, GTF2H2C_2, NDUFA10, CBLN2, GTF2H2C, CEACAM1, PCDH1, GNAI2, ASB6, ELK4, NRTN, RAMP1,
CCR7, DUS2, DDX28, WNT5A, SPG11, EPC1, LOC101928764, RRP1B, HSF2BP, POLR1F, NDUFA6, AQP7, HAUS5, ZPBP, SPACA9, AK8, TIPARP, CST9, PGBD4, EMC7, CCDC85A, XAB2, NTRK1, H2AZ2, RANBP6,
ZBTB45, NOL10, ZNF2, LIX1, WIZ, EFNB2, TTC39A, BRMS1, C3orf49, CHMP1B, ATRIP, MYO7A, CTDP1, MFN2, NDC80, METTL4, TMEM95, DNAJC30, BUD23, OSBP2, C20orf203, GTF2IRD2B, ZDHHC3, EXOSC7, UBQLN1,
RBIS, RERG, DNAAF2, ASTL, ZC3H3, INSRR, PPWD1, CENPK, CCDC71L, ZNF786, RCE1, MYCN, HSD17B14, NOB1, IDH3B, SCAF11, TMTC2, LMBR1, CARMIL1, UBE4A, RPS8, CCNA2, METAP1, IFT74, PLAA,
TRUB1, DYNLT2, ERMARD, NDUFAF6, NECTIN1, KCNE1, CDKL4, PSMD3, DECR1, ACSS2, BDH2, SENP3, NOG, AP5S1, TSHR, ZFTA, RBM17, HIC1, SHROOM1, LRIG2, ACAD9, EFTUD2, DNAAF19, TRAPPC5, MORF4L1,
PARL, FNTB, CBFA2T3, RPIA, CFAP77, PCBD2, CWF19L1, PRAC2, BCL6B, MYO1D, ASF1B, SLC36A1, ZSWIM7, BET1, USP42, KIF26A, LDAH, PRDM4, TRMT5, SLC38A6, TOR1AIP2, FBXL19, ATN1, NFX1, SOCS2,
COL1A2, PSMC3IP, STUM, MECR, OLFML3, VPS37A, CNOT7, NEK5, PURB, ADRM1, RUSC1, SLC35B1, CACTIN, LANCL2, FMO4, CA11, RIMKLB, HNRNPUL1, PIGZ, CHMP4B, TRMT61A, TPR, ODR4, FEM1A, PSME3,
GTPBP10, ERMN, CASP8, CIB2, TCAF2, TPTE2, SF3A3, RPL9, LIAS, APBB2, MTA3, MED20, BYSL, WASHC5, NSMCE2, SGPL1, IFT46, DNMT3A, NRG1, NBPF19, SKIC2, NELFE, MLF2, CLPTM1L, ITGA4,
DDX49, COPE, WDR74, ISCU, LRRC8C, DIAPH1, AOPEP, LRP5L, MCM10, POLR3E, ADRA1B, STYK1, C19orf12, ABT1, TBCK, AIMP1, ZC3H18, XKR9, LACTB2, UBAP2, MRPL4, MED6, TTC31, CCDC142, DNAH7,
SECISBP2, WHR1, DXO, NKAIN2, CDK2AP1, ITGA9, MEGF10, PRMT3, CATSPERZ, STK16, GLB1L, TBX6, SNRPC, FASTKD4, RFC1, GHITM, COQ7, OAZ3, MRPL9, TOMM6, RAC3, TP53I3, TCEA2, NOP9, DHRS1,
NUP155, ZNF133, C1QTNF6, GLTP, NUFIP1, GPALPP1, C1QBP, BOD1, MED23, NUP133, PLXNA2, ZBBX, TTLL1, USH1G, OTOP2, ZFAND4, NFILZ, SEPTIN5, PLK2, ADRA2A, ZNF26, HDAC10, MIA3, NDUFV1, KIF15,
KIAA1143, TRAK2, STRADB, LINGO1, THOC1, INKA2, DDX20, BOLA3, TSEN54, CASKIN2, NAT10, ZNF805, ZNF3, TMEM230, PPM1F, C1R, CC2D2A, RBM15B, TTC19, SETBP1, AHCYL2, USP14, ADCK5, TAF11, HNRNPH1,
GDF5, RNF139, SLC14A1, SMPD4, MZT2B, DHX40, RNASEH1, TMPRSS7, RPLP2, MUCL1, GTF3C2, RPS26, WFDC3, DNTTIP1, MARCHF7, SYS1, EP400, MTCL2, SRPRA, EDN1, IRGQ, CAPN1, PARM1, GMIP, TMEM203,
NDOR1, KATNBL1, PEF1, DENND6B, B4GALT4, PDE2A, SENP5, HSD3B7, MRPL17, KCNA2, NR6A1, MICB, SARS2, MRPS12, SDE2, RPUSD2, NRAS, RNF141, RND3, NPPC, ZNG1B, SCFD2, RANBP2, PITPNM1, FLRT3,
PSMC4, PCDHGB7, TDRD7, FLVCR2, SCN3A, PIGU, SMCO4, NBPF14, GET1, ZNF576, XPNPEP3, ST13, ZNG1E, BUB1B-PAK6, PPIP5K1, ZNF491, MAFB, KCNG3, ELF3, AGRN, NUDT8, LYSMD3, PSMB2, ZNF746, WDR4,
ATP10B, DDAH2, OLFM1, SCGB1C2, MYOF, AIRIM, CENPBD1P, RWDD3, TMEM237, NUDT4B, TXNRD1, ZNF700, HOOK2, SELENOM, INSL6, PVRIG, TUBGCP6, SLC25A16, OPN5, PPCDC, PPIG, SRD5A3, VPS4B, SDK1, SNAPC5,
HINT3, RUFY4, PIGC, METTL1, EEF1AKMT3, SAP30BP, RECQL5, TNFAIP3, MMUT, CENPQ, RPRM, PLCD3, CCR1, DDX19A, DUS4L-BCAP29, DUS4L, COG5, DAPK2, HBQ1, BRPF3, ANKS1A, ZNRF1, SP7, EEF1AKMT4-ECE2, EEF1AKMT4,
ALG3, ZNF354A, PSTK, LINC02907, SYT17, TTI1, RPRD1B, HS1BP3, IL18R1, EMC4, STIM1, B3GAT2, BLOC1S5, PPHLN1, GNPTAB, SNF8, CEP135, HOXC10, SULF2, PHLDA1, INPP5K, FAF1, PDE5A, ZGPAT, ARFRP1,
APTX, CDK14, RPL23, TINF2, WDR75, TMEM147, AIPL1, DRC12, PSMB1, TBP, BECN1, ASCL5, SLC25A45, ZNF653, RTF2, WRAP53, TP53, VKORC1, ADRA2B, PMP22, CHCT1, PIEZO1, ATP2C1, ATG5, NELFA,
NAF1, NCAPH2, LMF2, UBR4, GRM8, EIF3F, PRSS48, RAB8B, ST8SIA1, RNF43, MISO1, RGMA, ZC3H10, ZNG1C, ZNHIT2, EPHB6, FAM177B, CPNE7, GAN, RNH1, EGR2, FNDC5, CDC42EP2, IDUA, TPM1,
SLC16A3, UTP15, ANKRA2, UST, SORCS2, FIGLA, NUP42, RPL8, TRMT2A, RANBP1, OR2L13, FGF7, PLK3, AP3M2, ZNG1F, PRDM8, PHF5A, ACO2, ODAD1, ATP9B, GIMD1, TAFA2, NECAB2, KLHL32, WNT9A,
NTRK2, USF2, NEK1, ANAPC10, ABCE1, METTL5, SOCS1, TCP11, PHLPP1, TLR10, LRRK1, MOB3B, UQCC2, PCDHGC3, TTLL5, ERG28, NOLC1, RGS9, RABL3, GTF2E1, UTP3, SKIC8, ARL2, ATP8B3, CRBN,
ZNG1A, GRK2, CDADC1, OXTR, SPART, ARK2N, LRRC57, HAUS2, PCDHGA11, EIF4E3, SUFU, RFX7, KMT2B, ATAD2B, FGF8, DCLRE1B, AP4B1, FRA10AC1, SPOCD1, NRXN2, CD274, DNMT3B, SEMA5B, MUL1, KCND2,
MET, CA2, MZT2A, ACTR1A, VCPKMT, PCOTH, MIPEP, TBCCD1, NPFF, AP1G1, TTC1, UBE2L6, NPC1, SESN1, SLC25A51, SETD3, CCNK, ZZZ3, CYP46A1, MEGF8, CAAP1, GTF2H2, GPR160, CREM, LRRD1,
VAMP3, DRC8, ARFGAP2, SLC71A2, DNAJB11, DHRS4, CEP57L1, ZNF830, CCT6B, SPTB, EHD2, GPN3, FAM216A, COMMD6, UCHL3, ELP6, SLC24A1, INTS14, ZNF426, GPR142, NUDT3, FXN, SUOX, ATG7, GDPD1
